Organism: Sus scrofa
Source: Gene Ontology annotations
Aspect: biological process
Evidence codes: IEA electronic annotation

Genes annotated directly (3):
- SLC15A3 (solute carrier family 15 member 3): involved in, IEA
- NAGK (N-acetylglucosamine kinase): involved in, IEA
- SLC15A4 (solute carrier family 15 member 4): involved in, IEA

GO term: positive regulation of nucleotide-binding oligomerization domain containing 2 signaling pathway
Any process that activates or increases the frequency, rate, or extent of the nucleotide-binding oligomerization domain containing 2 (NOD2) pathway.
Identifier: GO:0070434
Synonyms: positive regulation of NOD2 signaling pathway; positive regulation of nucleotide-binding oligomerization domain containing 2 signalling pathway
Parent terms: is a positive regulation of nucleotide-binding domain, leucine rich repeat containing receptor signaling pathway; is a regulation of nucleotide-binding oligomerization domain containing 2 signaling pathway
Regulates: positively regulates nucleotide-binding oligomerization domain containing 2 signaling pathway
